Organism: Homo sapiens
Source: miEAA, NPInter precursor

microRNAs (12):
- hsa-mir-101-1
- hsa-mir-1244-3
- hsa-mir-1248
- hsa-mir-1291
- hsa-mir-1910
- hsa-mir-3137
- hsa-mir-3654
- hsa-mir-448
- hsa-mir-548k
- hsa-mir-598
- hsa-mir-663a
- hsa-mir-98

microRNA set: LIN28
